Gene set: cldn5
Organism: Homo sapiens
Source: Harmonizome dataset GeneRIF Biological Term Annotations
Set type: biological term
Association: gene-biological term associations from literature-supported statements describing functions of genes
Measurement: association by literature curation
claudin 5. This gene encodes a member of the claudin family. Claudins are integral membrane proteins and components of tight junction strands. Tight junction strands serve as a physical barrier to prevent solutes and water from passing freely through the paracellular space between epithelial or endothelial cell sheets. Mutations in this gene have been found in patients with velocardiofacial syndrome. Alternatively spliced transcript variants encoding the same protein have been found for this gene. [provided by RefSeq, Aug 2008] (NCBI Entrez Gene Database, 7122)

Genes (5):
- CLDN5 (claudin 5)
- CLDN1 (claudin 1)
- CLDN3 (claudin 3)
- HLA-DQB1 (major histocompatibility complex, class II, DQ beta 1)
- ERG (ETS transcription factor ERG)
